# Dissociative Amnesia

Organism: Homo sapiens
Source: DisGeNET, all sources
Class: Mental or Behavioral Dysfunction

Score 0.3 or more (17):
- APP (amyloid beta precursor protein)
- AVP (arginine vasopressin)
- CSF2 (colony stimulating factor 2)
- GNAI1 (G protein subunit alpha i1)
- GNAI3 (G protein subunit alpha i3)
- GRP (gastrin releasing peptide)
- IL1A (interleukin 1 alpha)
- IL2 (interleukin 2)
- IL6 (interleukin 6)
- NGF (nerve growth factor)
- PDYN (prodynorphin)
- POMC (proopiomelanocortin)
- PREP (prolyl endopeptidase)
- TAC1 (tachykinin precursor 1)
- TRH (thyrotropin releasing hormone)
- SIGMAR1 (sigma receptor chaperone 1)
- HRH3 (histamine receptor H3)

UMLS: C0236795
